# L-glutamine:D-fructose-6-phosphate transaminase (isomerizing) activity

Organism: Homo sapiens
Source: Gene Ontology annotations
Aspect: molecular function
Evidence codes: EXP inferred from experiment; IBA biological aspect of ancestor; IDA direct assay; IEA electronic annotation; TAS traceable author statement

Catalysis of the reaction: D-fructose 6-phosphate + L-glutamine = D-glucosamine 6-phosphate + L-glutamate.

Genes annotated directly (2):
- GFPT2 (glutamine--fructose-6-phosphate transaminase 2): enables, TAS PMID:10198162; IDA PMID:35229715; TAS; IEA; 1 more
- GFPT1 (glutamine--fructose-6-phosphate transaminase 1): enables, EXP PMID:32019926; IDA PMID:35229715; TAS PMID:8144040; TAS; 2 more

Identifier: GO:0004360
Synonyms: glucosamine-6-phosphate isomerase (glutamine-forming) activity; glutamine-fructose-6-phosphate transaminase (isomerizing) activity
Parent terms: is a amino acid transaminase activity
